Anorectal Malformations
Rattus norvegicus, Rat Genome Database disease ontology annotations

Congenital defects in the anus and the rectum often involving the urinary and genital tracts.

Identifier: DOID:9001471
Synonyms: anorectal anomalies; anorectal anomaly; anorectal atresia; anorectal atresias; anorectal malformation; anorectal stenoses
Parent terms: is a Digestive System Abnormalities
Child terms with annotated genes: imperforate anus (51); Persistent Cloaca (1)
Evidence codes: IEP expression pattern; ISO sequence orthology

Genes annotated directly (18):
- Ankrd11 (ankyrin repeat domain 11): ISO from ClinVar PMID:28449295
- Ephb2 (Eph receptor B2): IEP PMID:19302865
- Bmp4 (bone morphogenetic protein 4): IEP PMID:17161201; IEP PMID:22027561 | severity, ISO PMID:20146882
- Shh (sonic hedgehog signaling molecule): IEP PMID:17161201; ISO PMID:25148746 | severity, ISO PMID:20146882
- Pepd (peptidase D): ISO from ClinVar
- Hoxa13 (homeo box A13): IEP PMID:17161201; IEP PMID:27079746
- Fgfr2 (fibroblast growth factor receptor 2): IEP PMID:26514922
- Gli3 (GLI family zinc finger 3): IEP PMID:25213187; IEP PMID:27079746
- Ash1l (ASH1 like histone lysine methyltransferase): ISO from ClinVar PMID:25741868
- Erf (Ets2 repressor factor): ISO from ClinVar
- Mnx1 (motor neuron and pancreas homeobox 1): ISO from ClinVar PMID:25741868
- Gdnf (glial cell derived neurotrophic factor): IEP PMID:23334620
- Tcf20 (transcription factor 20): ISO from ClinVar PMID:25741868
- Cdx2 (caudal type homeo box 2): ISO from ClinVar PMID:25741868
- Ar (androgen receptor): ISO from ClinVar PMID:20305676
- Hoxd13 (homeo box D13): IEP PMID:17161201; IEP PMID:27079746
- Gli2 (GLI family zinc finger 2): IEP PMID:25213187; ISO PMID:11485934; ISO PMID:20146882
- Pcsk5 (proprotein convertase subtilisin/kexin type 5): ISO PMID:21480163

Further genes annotated to more specific terms (45):
Alx4, Amer1, Baz1a, Cask, Cdh23, Cep120, Chd4, Cplane2, Ctnnb1, Cul9, Dact1, Dnhd1, Dync2h1, Fancb, Fat4, Flna, Fn1, Foxf1, Hdac8, Ift172, Kmt2d, Loxhd1, Map4k4, Med12, Med13,
Myh14, Pign, Pten, Qsox1, Rad51, Recql4, Rhoa, Robo1, Sall1, Sall4, Shank1, Taf1, Tbc1d32, Tbx6, Tmem208, Trap1, Tubb4a, Txnl4a, Ubr1, Zic3
